# extracellular-glutamate-gated ion channel activity

Organism: Homo sapiens
Source: Harmonizome dataset GO Molecular Function Annotations
Set type: molecular function
Association: gene-molecular function associations from curated gene annotations
Measurement: association by literature curation

Catalysis of the transmembrane transfer of an ion by a channel that opens when extracellular glutamate has been bound by the channel complex or one of its constituent parts. (Gene Ontology, GO_0005234)

Genes (18):
GRIA1 GRIA2 GRIA3 GRIA4 GRID1 GRID2 GRIK1 GRIK2 GRIK3 GRIK4 GRIK5 GRIN1 GRIN2A GRIN2B GRIN2C GRIN2D GRIN3A GRIN3B

Link: http://amigo.geneontology.org/amigo/term/GO:0005234
